hyperekplexia
Homo sapiens, Rat Genome Database disease ontology annotations

A nervous system disease characterized by an exaggerated startle response to sudden, unexpected auditory or tactile stimuli and hypertonia.

Identifier: DOID:0060695
Synonyms: congenital stiff man syndrome; exagerrated startle reflex; exaggerated startle reaction; hyperekplexias; Kok disease; startle disease
Parent terms: is a central nervous system disease; is a Muscle Rigidity
Child terms with annotated genes: hyperekplexia 1 (2); hyperekplexia 2 (1); hyperekplexia 3 (1); developmental and epileptic encephalopathy 8 (1); hyperekplexia 4 (1); Stiff-Person syndrome (9)
Evidence codes: IAGP association of genotype and phenotype; ISS sequence or structural similarity

Genes annotated directly (7):
- CTNNB1 (catenin beta 1): IAGP from ClinVar PMID:10192393
- CTSD (cathepsin D): IAGP from ClinVar
- GLRA1 (glycine receptor alpha 1): IAGP from ClinVar; IAGP from ClinVar PMID:10514101; IAGP from ClinVar PMID:10817489; 8 more
- GLRB (glycine receptor beta): IAGP from ClinVar; IAGP from ClinVar PMID:11929858
- GPHN (gephyrin): IAGP from ClinVar PMID:12684523; IAGP from ClinVar PMID:25741868
- LOC126806658: IAGP from ClinVar PMID:10192393
- SLC6A5 (solute carrier family 6 member 5): IAGP from ClinVar; IAGP from ClinVar PMID:14622583; IAGP from ClinVar PMID:16751771

Further genes annotated to more specific terms (5):
- TRAK1 (trafficking kinesin protein 1)
- ATAD1 (ATPase family AAA domain containing 1)
- HSD17B4 (hydroxysteroid 17-beta dehydrogenase 4)
- ARHGEF9 (Cdc42 guanine nucleotide exchange factor 9)
- LAMA2 (laminin subunit alpha 2)
